# Epithelial-myoepithelial carcinoma

Organism: Homo sapiens
Source: Enrichr library Rare Diseases AutoRIF Gene Lists
Set type: genes associated with a disease
Resource: https://amp.pharm.mssm.edu/geneshot/

Genes (86):
- ACCS (1-aminocyclopropane-1-carboxylate synthase homolog (inactive))
- ACTA2 (actin alpha 2, smooth muscle)
- ADM (adrenomedullin)
- AFP (alpha fetoprotein)
- AGA (aspartylglucosaminidase)
- AKT1 (AKT serine/threonine kinase 1)
- ANO1 (anoctamin 1)
- ATF1 (activating transcription factor 1)
- BMP2 (bone morphogenetic protein 2)
- BRAF (B-Raf proto-oncogene, serine/threonine kinase)
- CA6 (carbonic anhydrase 6)
- CD34 (CD34 molecule)
- CDK4 (cyclin dependent kinase 4)
- CDKN1B (cyclin dependent kinase inhibitor 1B)
- CEACAM5 (CEA cell adhesion molecule 5)
- CKAP4 (cytoskeleton associated protein 4)
- CRTC1 (CREB regulated transcription coactivator 1)
- CRTC3 (CREB regulated transcription coactivator 3)
- CTNNB1 (catenin beta 1)
- CYLD (CYLD lysine 63 deubiquitinase)
- DDX43 (DEAD-box helicase 43)
- DPT (dermatopontin)
- EGFR (epidermal growth factor receptor)
- ERBB2 (erb-b2 receptor tyrosine kinase 2)
- ETV6 (ETS variant transcription factor 6)
- EWSR1 (EWS RNA binding protein 1)
- FBXW7 (F-box and WD repeat domain containing 7)
- FGFR1 (fibroblast growth factor receptor 1)
- FHIT (fragile histidine triad diadenosine triphosphatase)
- FUS (FUS DNA/RNA binding protein)
- GAGE1 (G antigen 1)
- GAGE2A (G antigen 2A)
- GALE (UDP-galactose-4-epimerase)
- GAN (gigaxonin)
- GATA3 (GATA binding protein 3)
- GFAP (glial fibrillary acidic protein)
- HMGA2 (high mobility group AT-hook 2)
- HRAS (HRas proto-oncogene, GTPase)
- ITCH (itchy E3 ubiquitin protein ligase)
- KIN (Kin17 DNA and RNA binding protein)
- KIT (KIT proto-oncogene, receptor tyrosine kinase)
- KL (klotho)
- KRAS (KRas proto-oncogene, GTPase)
- KRT14 (keratin 14)
- KRT5 (keratin 5)
- LARS1 (leucyl-tRNA synthetase 1)
- LPA (lipoprotein(a))
- MAGEA1 (MAGE family member A1)
- MAGEA3 (MAGE family member A3)
- MAML2 (mastermind like transcriptional coactivator 2)
- MCC (MCC regulator of Wnt signaling pathway)
- MDM2 (MDM2 proto-oncogene)
- MIB1 (MIB E3 ubiquitin protein ligase 1)
- MKI67 (marker of proliferation Ki-67)
- MYB (MYB proto-oncogene, transcription factor)
- MYBL1 (MYB proto-oncogene like 1)
- NES (nestin)
- NFIB (nuclear factor I B)
- NFKBIA (NFKB inhibitor alpha)
- NODAL (nodal growth differentiation factor)
- NRAS (NRAS proto-oncogene, GTPase)
- NSD3 (nuclear receptor binding SET domain protein 3)
- NTRK3 (neurotrophic receptor tyrosine kinase 3)
- PAM (peptidylglycine alpha-amidating monooxygenase)
- PBX1 (PBX homeobox 1)
- PCNA (proliferating cell nuclear antigen)
- PIK3CA (phosphatidylinositol-4,5-bisphosphate 3-kinase catalytic subunit alpha)
- PLAG1 (PLAG1 zinc finger)
- POU5F1 (POU class 5 homeobox 1)
- PTEN (phosphatase and tensin homolog)
- PTGS2 (prostaglandin-endoperoxide synthase 2)
- SMARCB1 (SWI/SNF related BAF chromatin remodeling complex subunit B1)
- SOX10 (SRY-box transcription factor 10)
- SOX11 (SRY-box transcription factor 11)
- SRY (sex determining region Y)
- STAT3 (signal transducer and activator of transcription 3)
- TERT (telomerase reverse transcriptase)
- TOP2A (DNA topoisomerase II alpha)
- TP53 (tumor protein p53)
- TP63 (tumor protein p63)
- TTF1 (transcription termination factor 1)
- VIM (vimentin)
- VWF (von Willebrand factor)
- WIF1 (Wnt inhibitory factor 1)
- WT1 (WT1 transcription factor)
- ZNF444 (zinc finger protein 444)
